PMC3117004__F2
Homo sapiens, Harmonizome dataset PFOCR Pathway Figure Associations 2024

Updated most likely pathway for acylCer formation (November 2010) (Pathway Figure Optical Character Recognition, )

Study: PMC3117004
Link: https://pfocr.wikipathways.org/figures/PMC3117004__F2.html
Set type: pathway
Association: protein-pathway associations extracted from figures in published literature
Measurement: association by literature curation

Genes (7):
ELOVL7, ELOVL4, ELOVL6, TG, ELOVL3, ELOVL1, DGAT2
